Cell type: Cancer stem cell, Venous blood, Colorectal Cancer
Species: Homo sapiens
Database: CellMarker 2.0
Papers: Circulating CD133(+)/ESA(+) cells in colorectal cancer patients. The Journal of surgical research 2015 (PMID 26119272)
Tissue: Venous blood
Condition: Colorectal Cancer

Marker genes (2):
- FLOT2 (flotillin 2): reported as ESA; experiment (PMID 26119272)
- PROM1 (prominin 1): reported as CD133; experiment (PMID 26119272)
